Organism: Drosophila melanogaster
Source: Alliance of Genome Resources curated wild-type expression

Genes expressed here (1):
- grn (grain): (adult stage, in situ reporter) PMID:32238425

Structure: T5c neuron
T5 neuron with its lobula plate arbor in layer 3 (Fischbach and Dittrich, 1989). It responds to motion in an upwards direction (Henning et al., 2022).
Identifier: FBbt:00003739
Synonyms: T neuron T5c; T5c
Parent terms: is a T5 neuron
